GeneRIF Biological Term Annotations
Organism: Homo sapiens
Source: Harmonizome
Statements describing functions of genes distilled from biomedical publications

IFNL3, MIR208A, MIR208B, MIR499A (mir208b)
DRD4, HTR1A, OPRK1, SLC6A4 (dysphoria)
LBR, TM7SF2 (c14)
SCN4B, SCN9A (t1464i)
MAP2K3, MAP2K4, MAP2K6, MAP2K7, MAPK14, MAPK8 (map2k)
EGFR, HTT, MVD, PACSIN1, SMPD1 (n17)
F2, F5, F8, TGFB1, TGFBR1 (raynaud)
TGM3, TGM6 (tg6)
EYA1, EYA2, H2AX, SIX1 (eya)
FUCA1, HIF1A, ICAM1 (phc)
CDIPT, SERPINA1 (piz)
EGFR, TNK2 (s985)
HRAS, KCNIP2, NRAS (v12)
RPS6KB1, SPP1 (opn1)
CD40, IL6, TP53 (pentoxifylline)
ANGPT2, EPO (intussusceptive)
CTNNB1, JAK2, KLF10, MCL1, STAT5A, XIAP (homoharringtonine)
CHST11, CHST12, CHST14 (s4st2)
CUL4A, DDB1, DET1, JUN, RBX1, COP1 (det1; de-etiolated homolog 1 (Arabidopsis).  (NCBI Entrez Gene Database, 55070))
F2, PROC (e160)
FCGR2A, FCGR3B (p00074)
GATA3, KCNQ4, MAFB, TP53 (sgn)
KRAS, VDR (pbg)
KIT, MAGEA3, MAGEC2, TRIM28, ZNF382 (magec2; melanoma antigen family C2. This gene is a member of the MAGEC gene family. It is not expressed in normal tissues, except for testis, and is expressed in tumors of various histological types. This gene and the other MAGEC genes are clustered on chromosome Xq26-q27. [provided by RefSeq, Oct 2009] (NCBI Entrez Gene Database, 51438))
PON1, PON2, PON3 (quorum)
CD74, VEGFA (clip)
APP, CD207, MPZ (maltose)
ABCB1, SLC22A1, SLC22A2, TNF (rhodamine)
DRD2, MAOA, PENK (pea)
HLA-DQB1, HLA-DRB1 (drb10304)
